MID2 (Homo sapiens): relations recorded in MSigDB transcription factor motif sets

MID2 has its expression controlled by FOXO4; GATA4; MEF2A; MYOD1; NFE2L1; PAX4; POU2F1; REPIN1; SRY; STAT1; TCF3; TFAP4; TFCP2.